Organism: Homo sapiens
Source: miEAA, miRTarBase mature

microRNAs (16):
hsa-miR-1253, hsa-miR-1343-5p, hsa-miR-15a-5p, hsa-miR-15b-5p, hsa-miR-16-5p, hsa-miR-195-5p, hsa-miR-335-5p, hsa-miR-424-5p, hsa-miR-451b, hsa-miR-4728-3p, hsa-miR-497-5p, hsa-miR-500b-3p, hsa-miR-5197-3p, hsa-miR-548e-5p, hsa-miR-6838-5p, hsa-miR-939-5p

microRNA set: ARMC12
